# succinate-hydroxymethylglutarate CoA-transferase activity

Organism: Xenopus tropicalis
Source: Gene Ontology annotations
Aspect: molecular function
Evidence codes: IBA biological aspect of ancestor; IEA electronic annotation

Catalysis of the reaction: 3-hydroxy-3-methylglutarate + succinyl-CoA = (3S)-3-hydroxy-3-methylglutaryl-CoA + succinate.

Genes annotated directly (1):
- sugct (succinyl-CoA:glutarate-CoA transferase): enables, IEA; IBA

Identifier: GO:0047369
Parent terms: is a CoA-transferase activity
